PSMC5
Homo sapiens, miEAA, miRTarBase mature

microRNAs (4):
- hsa-miR-1229-3p
- hsa-miR-193b-3p
- hsa-miR-324-5p
- hsa-miR-484
